Organism: Schizosaccharomyces pombe
Source: Gene Ontology annotations
Aspect: biological process
Evidence codes: IBA biological aspect of ancestor; IC inferred by curator; IEA electronic annotation; ISO sequence orthology

Genes annotated directly (3):
- SPOM_SPAC2F3.18C (ribonuclease kappa-like protein): involved in, IC
- vtc4 (transporter chaperone complex subunit vtc4): involved in, ISO
- vtc2 (polyphosphate synthetase): involved in, ISO

Genes annotated directly: involved in, IEA (14):
bsd1, cmp7, did2, did4, dot2, hse1, lsb5, sst4, vps10, vps20, vps24, vps32, vps60, vsl1

Genes annotated directly: involved in, IBA (5):
emp70, vma6, SPOM_SPBC32H8.01C, vps41, mrl1

Further genes annotated to more specific terms (51):
- ape2 (aminopeptidase Ape2)
- apl5 (AP-3 adaptor complex subunit Apl5)
- apl6 (AP-3 adaptor complex subunit Apl6)
- apm1 (AP-1 complex subunit mu)
- apm3 (AP-3 adaptor complex subunit Apm3)
- apm4 (AP-2 adaptor complex subunit Apm4)
- aps3 (AP-3 adaptor complex subunit Aps3)
- arp2 (ARP2/3 actin-organizing complex actin-related protein subunit Arp2)
- arp3 (ARP2/3 actin-organizing complex actin-related protein subunit Arp3)
- atg6 (beclin family protein)
- aut12 (autophagy associated protein Aut12)
- bro1
- ear1 (SPRY domain membrane protein, specificity factor required for ubiquitination Ear1)
- fsv1 (SNARE Stx8)
- gga21 (adaptin family protein)
- gga22 (adaptin)
- ist1 (MVB sorting pathway protein)
- lap2 (aminopeptidase Lap2)
- mvp1 (sorting nexin Mvp1)
- nbr1 (protein Nbr1)
- pep12 (SNARE Pep12)
- pep3 (ubiquitin-protein ligase E3)
- pep7 (FYVE tethering component Pep7)
- ptr1 (E3 ubiquitin-protein ligase)
- pub1 (HECT-type ubiquitin-protein ligase E3 Pub1)
- pub2 (HECT-type ubiquitin-protein ligase E3 Pub2)
- pub3 (HECT-type ubiquitin-protein ligase Pub3)
- sec74 (guanyl-nucleotide exchange factor Sec74)
- SPOM_SPAC16A10.03C (Pep5/Vps11-like zinc finger domain-containing protein)
- SPOM_SPAC1805.10 (uncharacterized protein)
- SPOM_SPAC23D3.13C (guanyl-nucleotide exchange factor)
- sst2 (AMSH-like ubiquitin-specific protease)
- sst6 (ESCRT I complex subunit Vps23)
- tre1 (Transferrin receptor-like protease Tre1)
- ubc13 (ubiquitin-conjugating enzyme Ubc13)
- vam6 (guanyl-nucleotide exchange factor Vam6)
- vps11 (HOPs complex subunit Pep5/Vps11)
- vps1302 (lipid transfer protein)
- vps15 (serine/threonine protein kinase Vps15)
- vps16 (HOPS complex subunit Vps16)
- vps25 (ESCRT-II subunit protein VPS25)
- vps28 (ESCRT-I subunit protein VPS28)
- vps3 (GTPase regulator Vps3)
- vps33 (tethering complex ATP-binding subunit VPS33)
- vps36 (ESCRT-II subunit protein VPS36)
- vps38 (phophatidylinositol 3-kinase complex subunit Vps38)
- vps4 (AAA family ATPase Vps4)
- vps55 (protein Vps55)
- vps8 (WD repeat-containing protein Vps8)
- vta1 (Vts1 family protein)
- vti1 (SNARE protein Vti1)

GO term: vacuolar transport
The directed movement of substances into, out of or within a vacuole.
Identifier: GO:0007034
Parent terms: is a intracellular transport
Child terms with annotated genes: protein targeting to vacuole (20); Golgi to vacuole transport (14); late endosome to vacuole transport (42)
